Transcription factor: ZFP14 (ZFP14 zinc finger protein)
Species: Homo sapiens
Database: ChEA3 tissue library, lung
Content: genes co-expressed with the factor in samples of this tissue

Co-expressed genes (300):
CA5A OLA1P3 MTO1 SFXN2 ACSM2B RILPL1 FRRS1L GOLGA8R FGF13 ZNF788P CSPG4P12 RPS6KA5 ZNF793 ZNF506 CCDC171 NOS1 LYRM7 FAM221A MAGI2 LCN15 CYB5R5 CCDC122 SLC35E3 ZBTB8B ZNF445
WDPCP ZNF519 ZNF568 NANOG YAF2 FAM228B HINFP METTL21A KCNB1 CTD-2554C21.2 FAM186A ASPA NIBAN3 KIR3DX1 ZNF549 XKR4 MCF2L2 MTRFR HELB OPHN1 ZNF431 LRRC57 CCDC144BP PKD1L2 ATP9B
RP11-307A17.2 ZNF234 ZNF37BP HAMP CCDC30 ABRAXAS1 GPALPP1 ZNF667 FRK CYSLTR1 SERPINA10 MPV17L TBC1D32 WTIP FBXL20 KPNA5 RAD51D ZNF562 MGAT4C AGO3 KIAA2012 C15orf40 MYO15A ZNF8 ZNF780A
NOPCHAP1 ZNF493 SLC2A5 PDE6A CCDC144A ASB3 ORC4 PCDHA4 RGMA OPRD1 TRIM73 SULT1B1 C4orf36 ZNF557 INTU ZNF670-ZNF695 CFAP92 FSIP2 TMEM212 FAM241A ZNF713 FTO CCDC125 CFAP69 CLN5
TBCK TSLIG3C MYLK3 AC008072.1 CYP3A5 ADAMTSL3 INO80C SPATA6L ACOT11 KIAA1328 TMEM266 ZNF785 SHPRH CEP43 ZNF529 PPP5D1P ZNF850 ODF2L ZNF280D MAB21L3 C2orf81 MIPOL1 EYS GYG2P1 TMEM45A
ALG11 ZNF891 RP11-308D16.2 IGHVII-30-43 ERVW-1 NEDD4 LCLAT1 MORC4 KIF6 CRYBB2P1 TCF23 DMAC2L POTEC FAM47E ZNF383 TTC7B C2CD3 ADAM32 CFAP54 TPH2 HERC2P8 XKR9 ADCY2 ZNF471 HERC2P5
RP11-74M13.4 BLOC1S6 RNFT2 PIGP CACNB4 RP5-1000K24.2 ZSCAN30 ZNF527 TMEM182 HTN1 RPAP2 UNC80 KLHL33 TBC1D8B RP11-10O17.1 CCDC169 ATXN3 C4BPB ACSM2A ASTN2 ZNF766 ZKSCAN3 TAF8 SHISA9 AC156455.2
AL023806.1 NEGR1 PACRGL CYB5R4 PARP15 GRAMD4P3 MMS22L ZDHHC15 AP002962.1 NXNL2 ZC3H11D C12orf60 GADL1 EFCAB6 SCAND2P PGM5P2 DPY19L2P2 ABCC9 RDH16 L2HGDH EPB41L4A ZNF585A CTC-281F24.3 NFX1 BDH1
CYP46A1 STK33 CCDC90B ABCA9 GSG1 PGBD2 IGFL4 SHC4 HTRA4 ZNF674 INPP5B ORC6 MAPKAPK5 RP11-749H20.3 TCTN1 RP11-153M7.3 ZNF844 GABPB2 RASEF ZNF480 ZNF675 LRRTM4 LDHAL6CP LRRC49 EFCAB3
NRDE2 SLCO1A2 HYKK ABHD12B DCDC1 FAAP24 B4GALNT2 FBXO15 USP33 SRD5A1 SLC22A25 CYB561A3 APOL4 MROH7 CATSPERG GK5 ATP10B RP11-9J18.1 GLIPR1L2 CATSPER2 TEX9 SMAD2 DDHD1 CECR7 CHST12
MED9 OR4A14P SCART1 FAM227A ANKRD20A3P ANKLE1 CACNG8 PPIP5K2 LRCH3 ACSF3 SFT2D2 RASGRP3 SLC38A9 SLC27A5 SPINK9 CDH8 RP11-402K9.1 LINC02898 RP1-76C18.1 EPPIN REXO1L1P SPTLC3 ANKRD20A8P SCD5 HLA-L
ARSG CHP2 UTS2B RP1L1 REDIC1 UNC13C SLC9A4 CES3 ZNF169 TCAF2 MYORG KIN SLC25A45 TMPRSS11BNL RP11-111M22.2 TECRL AC073333.1 SLITRK5 PUS7L CA5B DYNAP ZNF665 XPNPEP3 PATE4 HSD17B2
